Cell type: Alpha cell (α cell), Liver
Species: Homo sapiens
Database: CellMarker 2.0
Cell Ontology: CL:0000171
Papers: Generation of human islet cell type-specific identity genesets. Nature communications 2022 (PMID 35440614)
Tissue: Liver
Condition: normal

Marker genes (5):
- ARX (aristaless related homeobox): experiment (PMID 35440614)
- FAP (fibroblast activation protein alpha): experiment (PMID 35440614)
- FEV (FEV transcription factor, ETS family member): experiment (PMID 35440614)
- GCG (glucagon): experiment (PMID 35440614)
- TM4SF4 (transmembrane 4 L six family member 4): experiment (PMID 35440614)
